Organism: Homo sapiens
Source: miEAA, NPInter mature

microRNAs (21):
- hsa-miR-493-5p
- hsa-miR-18b-5p
- hsa-miR-668-3p
- hsa-miR-410-3p
- hsa-miR-326
- hsa-miR-379-3p
- hsa-miR-4735-5p
- hsa-miR-369-3p
- hsa-miR-199b-5p
- hsa-miR-132-3p
- hsa-miR-212-5p
- hsa-miR-330-3p
- hsa-miR-187-3p
- hsa-miR-144-3p
- hsa-miR-106a-3p
- hsa-miR-139-3p
- hsa-miR-186-3p
- hsa-miR-199a-5p
- hsa-miR-18a-3p
- hsa-miR-190a-5p
- hsa-miR-190b-5p

microRNA set: RP11-18F14.2
